Organism: Homo sapiens
Source: Harmonizome dataset GeneRIF Biological Term Annotations
Set type: biological term
Association: gene-biological term associations from literature-supported statements describing functions of genes
Measurement: association by literature curation

Genes (19):
- ADCYAP1R1 (ADCYAP receptor type I)
- AQP1 (aquaporin 1 (Colton blood group))
- B4GALT1 (beta-1,4-galactosyltransferase 1)
- BCL2 (BCL2 apoptosis regulator)
- CRH (corticotropin releasing hormone)
- CYP2B6 (cytochrome P450 family 2 subfamily B member 6)
- ESR1 (estrogen receptor 1)
- ESR2 (estrogen receptor 2)
- GREB1 (growth regulating estrogen receptor binding 1)
- HAMP (hepcidin antimicrobial peptide)
- HOXA10 (homeobox A10)
- JUN (Jun proto-oncogene, AP-1 transcription factor subunit)
- MAPK12 (mitogen-activated protein kinase 12)
- NCOA1 (nuclear receptor coactivator 1)
- PRL (prolactin)
- SERPINE1 (serpin family E member 1)
- TF (transferrin)
- TP53 (tumor protein p53)
- TTR (transthyretin)

Set: ere
